# ZNF705E (zinc finger protein 705E, pseudogene)

Organism: Homo sapiens
Source: ChEA3 tissue library, endocrine glands
Content: genes co-expressed with the factor in samples of this tissue

Co-expressed genes (300):
CTD-2547E10.6 RPSAP41 RNY4P13 ANKRD62P1 BMS1P3 ENPP7P4 CXorf51B PPP1R2B BP-2171C21.2 RP11-382B18.5 DDN MRPL35P3 ADAM7 RP3-465N24.5 RP11-303G3.6 DEFB109A RP11-794P6.2 RP5-937E21.8 RP11-23J9.6 RP11-403I13.4 NBPF5P XXBAC-BPG32J3.20 RP1-172N19.1 CCDC179 AC096579.13
C16orf82 DEFB109D RP11-369J21.13 RP11-402G3.3 SLC25A24P1 RP11-322N21.2 RP11-495P10.10 PPP1R2 CALML3 PARP4P3 CAPN3 HSFY2 FAM236A TRBV27 RP11-84A14.6 UGT2B17 RP11-402G3.5 RP11-73B2.6 ZNF705A TDH DEFB109B BMS1P21 RP11-249L12.1 TUBA3C TEX21P
XX-FW81066F1.2 RP11-96L14.8 RNASE11 ENPP7P3 TP53TG3 RPS21P4 H3-4 RP11-343C2.7 HCG27 RP5-905H7.10 SAA2-SAA4 TSSK1B CATSPERZ AC010547.9 TRGV2 PGBD4P3 CYP4F25P PPP1R2P1 PFN1P6 PRB3 CTD-2313N18.7 ENPP7P1 RNF2P1 AC098826.5 GUCY2C
RP11-551L14.8 OR2C3 PPP1R2P2 RP11-266K4.1 CLDN34 IFITM4P RP11-645C24.4 IFNG RPL23AP1 RP11-903H12.5 RP11-204M4.2 CTD-2285G11.1 LY6L PRSS51 ACOT6 ADAM5 MIPEPP3 MCHR2 RP11-141C7.2 GREP1 RP11-23J9.7 CDR1 RP11-322E11.6 BMS1P4 RP11-262H14.11
RP11-368M16.7 AC007875.2 RP11-141C7.5 AC092835.2 SYNM TEX12 AC090958.5 OR6E1P ALX3 ZBTB32 RP11-508N22.9 MMP12 CFAP99 SPINK7 RP11-55J15.2 RPSAP65 SCAMP1 RP11-403F21.4 ULK4P1 MICE RP11-206L10.8 ATXN3L MT1X RP11-104H15.12 OFD1P6Y
KIZ RP11-746M1.2 CH17-472G23.1 TRPC5OS CDIPTOSP KLRA1P ALG1L2 OR10R2 ZNF512 TRGV3 OR10R3P ANTXRL RP11-392E22.5 REP15 LA16C-306E5.2 ANKRD18DP TUBA3D RP11-123K3.4 RP11-213G2.1 CD99P1 CLEC12B MED28P7 RP11-451G4.2 DEFB131A PFN1P4
GS1-259H13.13 RP11-131M6.1 RP11-248C1.3 AC005779.2 HAPSTR1 IL21 KIAA0040 BMS1P7 RBMY1A1 AC009120.3 MBL1P SMURF2P1 DCAF8L2 RP11-119D9.4 RP11-27I1.4 AL450992.6 ANTXRLP1 NBPF4 RP11-236F9.2 AC213203.1 RP11-702H23.2 TTC4P1 LDC1P COCH ZCCHC18
AC131097.4 FRG2KP PCBP2 RP11-77K12.5 PFN1P3 RP11-146B14.1 RP11-403P17.5 CST13P RP11-506K19.1 ZNF518A RP11-50E11.2 ATE1OSP RNASE4 MGAM2 PDZK1P1 CCPG1 C5orf67 PRM2 DNAJB8 TMEM202 RBBP4P2 ADGRG3 TTC36 RP11-295P9.13 PTCHD3P1
FXYD6-FXYD2 LMAN1L RP11-15B24.3 RP11-1223D19.2 LILRA3 CFAP47 IDI2 ULK4P2 RP11-157L3.6 RP11-407P15.1 MAL2 AC027682.1 RNASE2 OR7E101P SPEM1 RP11-408E5.4 CTD-2666L21.1 XXBAC-BPG181B23.6 MT1DP AC007272.3 HMGB1P35 ATP8A2P1 AC023908.1 H3P4 PLGLB2
PARGP1 GS1-600G8.4 CTD-2134P3.2 AP005242.1 VPS11 RP11-611O2.3 RP11-553K23.2 DES CMTM2 CXorf49 CXorf49B IGHE SSPN RP4-777O23.3 C1QTNF9B TMED11P KCNJ10 AC018804.6 ACSM5P1 KRT89P RP11-885B4.2 RP11-100G15.10 TSSK2 STRIP1 GRIP2
OR6F1 CASP8AP2 DPYS RP13-210D15.4 ANOS2P RP13-33H18.1 STAC3 RPL23AP51 ADAD2 BP-2189O9.2 C1QTNF9 POLDIP2 RP11-815J4.6 VXN AC243790.1 ERLEC1P1 SORD2P CYP4A26P UCHL3 GLUD1P2 NKAPP1 RP11-1223D19.1 PFN1P10 LBX1 IQCF5
FAM90A26 CTB-161M19.2 PRM1 OR14A2 ZP3RP RP13-210D15.9 CALHM6 RP11-419C5.2 BOD1L2 PRIM2 ANG PFN1P8 AGAP10P IGKJ2 SUGT1 OR7E12P RP11-574E24.3 ST7 MRPS31P4 RP11-672F9.1 RP11-43F13.1 MRLN RP11-605P22.1 SUGT1P3 RP11-307F22.2
